# KIAA0196

Organism: Homo sapiens
Source: Harmonizome dataset Pathway Commons Protein-Protein Interactions
Set type: interacting protein
Association: protein-protein associations from low-throughput or high-throughput protein-protein interaction data
Measurement: association by data aggregation

KIAA0196. This gene encodes a 134 kDa protein named strumpellin that is predicted to have multiple transmembrane domains and a spectrin-repeat-containing domain. This ubiquitously expressed gene has its highest expression in skeletal muscle. The protein is named for Strumpell disease; a form of hereditary spastic paraplegia (HSP). Spastic paraplegias are a diverse group of disorders in which the autosomal dominant forms are characterized by progressive, lower extremity spasticity caused by axonal degeneration in the terminal portions of the longest descending and ascending corticospinal tracts. More than 30 loci (SPG1-33) have been implicated in hereditary spastic paraplegia diseases. [provided by RefSeq, Aug 2009] (NCBI Entrez Gene Database, 9897)

Genes (800):
AARS1, ABCD1, ABI1, ABR, ACAP2, ACLY, ACOT8, ACSF2, ACTG1, ACTG2, ACTN1, ACTN2, ACTN3, ACTN4, ACTR10, ACTR1A, ACTR1B, ADK, ADRM1, AFG3L2, AGK, AGPAT5, AHCY, AIMP1, ALAD,
ALDH18A1, ALDH1L2, ALDH2, ANAPC7, ANKFY1, ANXA6, ANXA9, AP1B1, AP1S1, AP2A1, AP2A2, AP2B1, AP2M1, AP3B1, AP3D1, AP3M1, AP3S1, APEH, APPL2, ARAF, ARAP3, ARCN1, ARF6, ARFGEF1, ARFGEF2,
ARFRP1, ARHGAP1, ARHGAP17, ARHGAP18, ARHGAP4, ARHGAP8, ARHGEF1, ARHGEF10L, ARHGEF2, ARHGEF26, ARHGEF7, ARL15, ARL2, ARL5A, ARL6IP1, ARL8B, ATAD1, ATAD3A, ATAD3C, ATG3, ATG7, ATL3, ATP1A1, ATP1A2, ATP1A3,
ATP1A4, ATP2A1, ATP2A2, ATP2A3, ATP2B1, ATP2B2, ATP2B3, ATP2B4, ATP4A, ATP5F1B, ATP6V0C, ATP6V1A, ATP6V1B2, ATP6V1C2, ATP6V1D, ATP6V1E1, ATP6V1H, ATR, ATXN10, BABAM2, BAG6, BAIAP2, BCAP31, BIN1, BLOC1S1,
BLOC1S2, BLOC1S4, BNIP1, BUB3, BZW2, CAB39, CALM1, CALR, CAMK2D, CAND1, CANX, CAP1, CAPN2, CAPZA1, CARD9, CARMIL1, CARS1, CASK, CAT, CCT2, CCT3, CCT5, CCT6A, CCT7, CCT8,
CD2AP, CDC23, CDC37, CDC42, CDC42BPB, CDC42BPG, CDC42SE2, CDIPT, CDK1, CDK11A, CDK5, CHEK1, CHI3L1, CHMP6, CHP1, CIB1, CISD2, CKAP4, CKAP5, CLASP2, CLCN7, CLGN, CLN5, CLPB, CLTA,
CLTC, CNOT1, CNOT10, CNOT11, CNOT12, CNOT3, COG3, COG4, COG5, COLGALT1, COPA, COPB1, COPB2, COPE, COPG1, COPG2, COPZ1, CORO7, CPLX1, CPSF6, CPT1A, CSDE1, CSE1L, CSNK1D, CSNK2A2,
CSTF3, CTPS1, CTPS2, CTSA, CUL4A, CUL4B, CUX1, CYFIP1, CYFIP2, CYRIA, CYRIB, DARS1, DCTN1, DCTN2, DCTN3, DCTN4, DCTN6, DDB1, DDOST, DGKQ, DHCR24, DHCR7, DHX15, DHX9, DIAPH1,
DLST, DNAJA1, DNAJA2, DNAJC9, DNM1, DNM1L, DNM2, DNM3, DOCK1, DOCK5, DOCK8, DOP1B, DPYSL2, DTNBP1, DUSP3, DYNC1I2, DYNC1LI1, DYNC1LI2, DYNLL1, DYNLRB1, ECSIT, EEF1D, EEF1G, EEF2, EFTUD2,
EGFR, EHD1, EHD4, EIF3B, EIF3D, EIF3F, EIF3H, EIF4A1, EIF4A2, EIF4G1, EIF4G3, ELMO2, ELMO3, EPB41L2, EPB41L5, EPHB2, ERBB3, ERBIN, ERGIC1, ERGIC2, ERGIC3, ERLIN1, ERLIN2, ESYT1, ESYT2,
EXOC1, EXOC2, EXOC3, EXOC4, EXOC5, EXOC6, EXOC7, EXOC8, EXPH5, FAF2, FAR1, FASN, FDFT1, FERMT1, FGD3, FGD4, FIG4, FKBP8, FLII, FNBP1L, GADD45GIP1, GALC, GALK1, GAPVD1, GARS1,
GART, GBA1, GBF1, GDI2, GFPT1, GFPT2, GM2A, GMPS, GNA11, GNA12, GNA13, GNAI2, GNAI3, GNAL, GNAO1, GNAQ, GNAS, GNAT3, GOLGA7, GOLIM4, GOLPH3, GOLPH3L, GOLT1B, GOPC, GOSR1,
GOSR2, GPRC5A, GRK2, GRK3, GRTP1, GSK3B, GTPBP1, HADHA, HADHB, HARS1, HAT1, HAUS1, HAUS3, HAX1, HEATR3, HGS, HIP1, HIP1R, HLA-B, HNF4A, HNRNPD, HNRNPH1, HNRNPM, HNRNPR, HOOK1,
HOOK2, HSP90AA1, HSP90AA2P, HSP90AA4P, HSP90AB1, HSP90AB2P, HSP90AB4P, HSP90B1, HSPA9, HSPD1, HTT, IARS1, IDH1, IDH2, IKBIP, IKBKB, IKBKG, ILK, ILKAP, IMMT, IMPDH2, IPO5, IPO7, IPO8, IPO9,
IRF9, IST1, ITGB2, ITPK1, JAK1, KARS1, KCTD12, KHDRBS1, KHSRP, KIF11, KIF5A, KIF5B, KIF5C, KLC1, KLC2, KLC4, KNTC1, KPNB1, KTN1, LAMP1, LAMP2, LAMTOR3, LANCL1, LARS1, LCP1,
LEMD3, LIN7C, LMAN2, LMNA, LPCAT1, LPCAT2, LRBA, LRPPRC, LRRC8C, LSG1, LYN, M6PR, MAD2L1, MAP1S, MAP2K2, MAP2K3, MAP2K4, MAPK1, MAPK13, MAPK14, MAPK3, MAPK8, MAPKAPK2, MARS1, MCM2,
MCM4, MCM6, MOB1B, MOGS, MON2, MOSPD2, MSH2, MTA2, MTOR, MVB12A, MVP, MYH9, MYO1E, MYO1F, MYO6, MYOF, NAAA, NAGLU, NAPA, NAPG, NCAPG, NCKAP1L, NCSTN, NDUFS1, NEDD1,
NEK6, NEK9, NEU1, NF1, NF2, NIBAN1, NIBAN2, NKIRAS2, NOMO1, NONO, NRAS, NRDC, NSF, NUCLEOLIN, NUDC, OGDH, OGDHL, OLA1, OPLAH, OSBP, OSBPL11, OSBPL3, OSBPL8, OTULINL, OXSR1,
PABPC1, PABPC3, PABPC4, PACSIN2, PAICS, PALM2AKAP2, PCBP1, PCBP2, PCTP, PCYOX1, PDCD4, PDCD6IP, PDHA1, PDHB, PDIA6, PDS5A, PDS5B, PDZD8, PFKL, PFKP, PGAM5, PHGDH, PHKA2, PHLDA2, PHLDA3,
PICK1, PIK3R1, PIK3R4, PITPNA, PITPNM1, PLA2G4A, PLAA, PLEK2, PLEKHA1, PLEKHF2, PLEKHO2, PLIN3, PLOD1, PLS1, PLS3, PMF1, POLD1, PPA2, PPM1B, PPP1CA, PPP1CB, PPP1CC, PPP2CB, PPP2R1B, PPP2R2A,
PPT1, PRKAA1, PRKAB1, PRKACA, PRKACB, PRKAG1, PRKAR2A, PRKCD, PRKDC, PRMT1, PRMT5, PRR4, PSAP, PSEN1, PSMC3, PSMC4, PSMC5, PSMC6, PSMD1, PSMD11, PSMD12, PSMD13, PSMD14, PSMD2, PSMD3,
PSMD6, PSMD7, PTK2, PTK2B, PTP4A1, PTPN1, PTPN6, PTPN9, QARS, RAB13, RAB18, RAB1A, RAB1B, RAB20, RAB21, RAB25, RAB2A, RAB35, RAB3GAP2, RAB43, RAB5A, RAB5B, RAB7A, RAB8A, RAB9A,
RABL2A, RAC1, RALA, RALB, RANBP1, RANGAP1, RAP1A, RAP1GDS1, RAP2B, RARS1, RB1, RBBP4, RBX1, REPS1, RHEB, RHOA, RHOF, RHOG, RHOT1, RHOT2, RIC8A, RIN1, RINT1, RMND1, RNH1,
RNPEP, ROCK1, ROCK2, RPA1, RPA2, RPA3, RPLP0, RPS6KA1, RPS6KA2, RPS6KA3, RPS6KA4, RPS6KA5, RRAS, RRAS2, RRM1, RSU1, RUFY1, SACM1L, SART3, SCAMP1, SCAMP2, SCAMP3, SCAMP4, SCARB2, SCCPDH,
SCFD2, SCYL1, SDF4, SDHA, SEC22B, SEC23B, SEC31A, SEC61A1, SEC61B, SEC61G, SEC63, SEL1L, SELENBP1, SEPTIN10, SEPTIN11, SEPTIN2, SEPTIN7, SEPTIN8, SEPTIN9, SERPINB8, SERPINH1, SF3A1, SFT2D2, SFXN3, SGK3,
SH2D3A, SH3BP1, SH3GL2, SH3GLB1, SH3GLB2, SH3KBP1, SHD, SIGMAR1, SKP1, SLC1A5, SLC25A12, SLC25A13, SLC25A24, SLC30A9, SLC3A2, SLC7A5, SMAD2, SMAD4, SMARCB1, SMC1A, SMC3, SMC4, SNAP23, SNAP29, SNAPIN,
SNF8, SNTB2, SNU13, SNX1, SNX12, SNX13, SNX14, SNX15, SNX17, SNX2, SNX27, SNX3, SNX4, SNX5, SNX6, SNX7, SNX8, SNX9, SPC25, SQOR, SRPRA, STAM, STARD7, STAT1, STAT3,
STAT5A, STAT5B, STAT6, STEAP3, STK38, STK39, STOML2, STX12, STX17, STX18, STX3, STX4, STX5, STX7, STXBP2, STXBP3, SUN2, SURF4, SYK, SYNCRIP, SYNJ2BP, TAGLN2, TAOK1, TAOK3, TAP1,
TAP2, TARS1, TBC1D1, TBC1D10B, TBC1D15, TBC1D17, TBC1D4, TBC1D9B, TECR, TELO2, TGFBRAP1, TIMM50, TJP2, TLN1, TM9SF1, TMED1, TMPO, TNFAIP8, TNK1, TNPO1, TNPO2, TPP1, TRAP1, TRAPPC3, TRAPPC4,
TRAPPC5, TRIM28, TRIP13, TSC1, TSG101, TTC19, TTI1, TUBAL3, TUBB1, TUBB3, TUBB4A, TUBB8, TUBGCP2, TUFM, TXLNA, UBA1, UBA7, UBC, UBE3C, UNC93B1, UQCRC2, URGCP, USE1, USO1, USP15,
USP9X, VAC14, VAMP3, VAPA, VAPB, VARS1, VASP, VCP, VDAC2, VPS11, VPS16, VPS18, VPS25, VPS26A, VPS28, VPS29, VPS33A, VPS33B, VPS35, VPS36, VPS37B, VPS39, VPS45, VPS51, VPS52,
VRK1, VTA1, WASH2P, WASHC1, WASHC2A, WASHC2C, WASHC3, WASHC4, WDFY1, WDFY3, WDR77, WLS, XPO1, XPO4, XPO7, XPOT, XRCC4, XRCC5, XRCC6, YIF1A, YKT6, ZFPL1, ZMPSTE24, ZW10, ZWILCH

Link: http://www.ncbi.nlm.nih.gov/gene/9897
